Organism: Homo sapiens
Source: Harmonizome dataset GeneRIF Biological Term Annotations
Set type: biological term
Association: gene-biological term associations from literature-supported statements describing functions of genes
Measurement: association by literature curation

Genes (7):
- CDKN2A (cyclin dependent kinase inhibitor 2A)
- DSG1 (desmoglein 1)
- HNF1A (HNF1 homeobox A)
- LEF1 (lymphoid enhancer binding factor 1)
- PCGF6 (polycomb group ring finger 6)
- RNF138 (ring finger protein 138)
- WNT3A (Wnt family member 3A)

Gene set: factorlymphoid
